Cell type: Exhausted CD4+ T cell, Peripheral blood
Species: Homo sapiens
Database: CellMarker 2.0
Cell Ontology: CL:0000624
Papers: Integrating single-cell sequencing data with GWAS summary statistics reveals CD16+monocytes and memory CD8+T cells involved in severe COVID-19. Genome medicine 2022 (PMID 35172892)
Tissue: Peripheral blood
Condition: normal

Marker genes (7):
- CD3D (CD3 delta subunit of T-cell receptor complex): experiment (PMID 35172892)
- CD3E (CD3 epsilon subunit of T-cell receptor complex): experiment (PMID 35172892)
- CD4 (CD4 molecule): experiment (PMID 35172892)
- HAVCR2 (hepatitis A virus cellular receptor 2): reported as TIM3; experiment (PMID 35172892)
- LAG3 (lymphocyte activating 3): experiment (PMID 35172892)
- PDCD1 (programmed cell death 1): reported as CD279; experiment (PMID 35172892)
- TIGIT (T cell immunoreceptor with Ig and ITIM domains): experiment (PMID 35172892)
